Organism: Danio rerio
Source: Alliance of Genome Resources curated wild-type expression
Aspect: zebrafish anatomy

Genes expressed here (156):
- abraa: (Hatching:Long-pec, RNA in situ) PMID:22815879
- adgrg6: (Hatching:Long-pec, RNA in situ) PMID:24082093
- adipor2: (Adult, RT-PCR) PMID:31704768
- apcdd1l: (Larval:Protruding-mouth, RNA in situ) PMID:29400650; (Hatching:Long-pec, RNA in situ) PMID:29400650; 1 more
- atp1b2b: (Larval:Protruding-mouth, RNA in situ) PMID:18799547
- atp2a2a: (Hatching:Long-pec, RNA in situ) PMID:16314583; (Hatching:Long-pec, RNA in situ) PMID:16314582
- bco2l: (Hatching:Long-pec, RNA in situ) PMID:22764054
- bmp10: (Hatching:Long-pec, RNA in situ) PMID:23863480
- bmp4: (Hatching:Long-pec, RNA in situ) PMID:41393511; (Hatching:Long-pec, RNA in situ) PMID:22751927
- brd2a: (Hatching:Pec-fin, RNA in situ) PMID:18402692
- cacna1aa: (Adult, RT-PCR) PMID:29739832
- cacna1ab: (Adult, RT-PCR) PMID:29739832
- cacna1ba: (Adult, RT-PCR) PMID:29739832
- cacna1bb: (Adult, RT-PCR) PMID:29739832
- cacna1c: (Adult, RT-PCR) PMID:29739832
- cacna1da (calcium voltage-gated channel subunit alpha1 Da): (Adult, RT-PCR) PMID:29739832
- cacna1db (calcium voltage-gated channel subunit alpha1 Db): (Adult, RT-PCR) PMID:29739832
- cacna1ea: (Adult, RT-PCR) PMID:29739832
- cacna1eb: (Adult, RT-PCR) PMID:29739832
- cacna1fa: (Adult, RT-PCR) PMID:29739832
- cacna1fb: (Adult, RT-PCR) PMID:29739832
- cacna1g: (Adult, RT-PCR) PMID:29739832
- cacna1ha: (Adult, RT-PCR) PMID:29739832
- cacna1hb: (Adult, RT-PCR) PMID:29739832
- cacna1ia: (Adult, RT-PCR) PMID:29739832
- cacna1ib: (Adult, RT-PCR) PMID:29739832
- cacna1sa: (Adult, RT-PCR) PMID:29739832
- cacna1sb: (Adult, RT-PCR) PMID:29739832
- cacnb4a: (Hatching:Long-pec, RNA in situ) PMID:18682574
- cacnb4b: (Hatching:Long-pec, RNA in situ) PMID:18682574
- camk2b2: (Hatching:Long-pec, RNA in situ) PMID:19345202
- cmlc1: (Hatching:Long-pec, RNA in situ) PMID:18343897; (Hatching:Long-pec, RNA in situ) PMID:19168438; 1 more
- cox7c: (Adult, RT-PCR) PMID:31704768
- csrp3: (Larval:Protruding-mouth, RNA in situ) PMID:19800866; (Hatching:Long-pec, RNA in situ) PMID:30826063
- cxxc5a: (Hatching:Long-pec, RNA in situ) PMID:27077543
- dpf3: (Larval:Protruding-mouth, RNA in situ) PMID:18765789
- emilin2a: (Hatching:Long-pec, RNA in situ) PMID:18095348
- epb41b: (Larval:Protruding-mouth, RNA in situ) PMID:20887560
- esrra: (Adult, RT-PCR) PMID:31704768
- eya4: (Adult, RNA in situ) PMID:15735644
- fabp4a (fatty acid binding protein 4a): (Adult, RT-PCR) PMID:31704768
- foxh1: (Hatching:Pec-fin, RNA in situ) PMID:23892003
- foxo1a: (Adult, RT-PCR) PMID:31704768
- fxr1: (Larval:Protruding-mouth, immunohistochemistry) PMID:19648401
- gja1b: (Hatching:Pec-fin, RNA in situ) PMID:15895415; (Larval:Day 5, immunohistochemistry) PMID:26403541
- gja5a: (Adult, RNA in situ) PMID:14704230
- hcn4: (Adult, RT-PCR) PMID:31704768
- hey2: (Hatching:Long-pec, RNA in situ) PMID:17715064
- hmgn1b: (Hatching:Long-pec, RNA in situ) PMID:28455512
- hmox1a: (Larval:Day 4, immunohistochemistry) PMID:26994186
- icam3: (Hatching:Long-pec, RNA in situ) PMID:29777134; (Larval:Protruding-mouth, RNA in situ) PMID:29777134
- id4 (inhibitor of DNA binding 4): (Adult, RT-PCR) PMID:26892463; (Adult, RNA in situ) PMID:26892463
- isl1a: (Hatching:Long-pec, RNA in situ) PMID:22771034
- itga3b: (Larval:Day 4, immunohistochemistry) PMID:35121232; (Hatching:Long-pec, immunohistochemistry) PMID:35121232; 4 more
- kcne1: (Adult, RNA in situ) PMID:30116893
- kcnj12a: (Adult, RT-PCR) PMID:25991088
- kcnj12b: (Adult, RT-PCR) PMID:25991088
- kcnj14 (potassium inwardly rectifying channel subfamily J member 14): (Adult, RT-PCR) PMID:25991088
- kcnj2a: (Adult, RT-PCR) PMID:25991088
- kcnj2b: (Adult, RT-PCR) PMID:25991088
- kcnj3a: (Adult, RT-PCR) PMID:29412518
- kcnj4: (Adult, RT-PCR) PMID:25991088
- kcnj5: (Adult, RT-PCR) PMID:29412518
- kcnk3a: (Adult, RT-PCR) PMID:29412518
- kcnk9 (potassium two pore domain channel subfamily K member 9): (Adult, RT-PCR) PMID:29412518
- kcnn1b: (Adult, RT-PCR) PMID:29412518
- kcnn2: (Adult, RT-PCR) PMID:29412518
- kcnn3: (Adult, RT-PCR) PMID:29412518
- kcnq1.1: (Adult, RNA in situ) PMID:30116893
- kctd10: (Hatching:Long-pec, RNA in situ) PMID:24430697
- kdrl: (Hatching:Long-pec, RNA in situ) PMID:35986301
- klhl24a (kelch like family member 24a): (Larval:Protruding-mouth, RNA in situ) PMID:30715372
- lama4: (Larval:Protruding-mouth, RNA in situ) PMID:21246659
- ldb3a: (Adult, RT-PCR) PMID:26815362; (Adult, RNA in situ) PMID:26815362
- lmod2a (leiomodin 2 (cardiac) a): (Larval:Protruding-mouth, RNA in situ) PMID:29400650; (Hatching:Long-pec, RNA in situ) PMID:29400650; 1 more
- lmod2b: (Hatching:Long-pec, RNA in situ) PMID:42428299
- lrrc10: (Hatching:Long-pec, RNA in situ) PMID:17601532
- mapk8a: (Hatching:Long-pec, RNA in situ) PMID:32421721
- mapk8b: (Hatching:Long-pec, RNA in situ) PMID:32421721
- mcu: (Adult, RT-PCR) PMID:31704768
- mef2ca: (Hatching:Long-pec, RNA in situ) PMID:22113051
- meis2b: (Adult, RNA in situ) PMID:29762122
- metrn: (Larval:Day 4, RNA in situ) PMID:34793438; (Larval:Day 6, RNA in situ) PMID:34793438
- mybpc3: (Larval:Protruding-mouth, RNA in situ) PMID:24047589; (Hatching:Long-pec, RNA in situ) PMID:24047589
- myh6: (Larval:Protruding-mouth, RNA in situ) PMID:23422196; (Larval:Protruding-mouth, RNA in situ) PMID:23823803; 56 more
- myh7: (Hatching:Long-pec, RNA in situ) PMID:18343897; (Hatching:Long-pec, RNA in situ) PMID:22814753; 2 more
- myh7ba: (Adult, RT-PCR) PMID:25583992
- myh7bb: (Adult, RT-PCR) PMID:25583992
- myl2b (myosin, light chain 2b, regulatory, cardiac, slow): (Hatching:Long-pec, RNA in situ) PMID:18343897
- myl7 (myosin, light chain 7, regulatory): (Larval:Protruding-mouth, RNA in situ) PMID:33052609; (Larval:Protruding-mouth, RNA in situ) PMID:16809551; 32 more
- mylk3: (Hatching:Long-pec, RNA in situ) PMID:17885681
- ndrg4: (Hatching:Long-pec, RNA in situ) PMID:18407257; (Larval:Protruding-mouth, RNA in situ) PMID:18407257
- nexn: (Larval:Protruding-mouth, immunohistochemistry) PMID:19881492
- nfatc1: (Hatching:Long-pec, RNA in situ) PMID:32628938
- nkx2-5: (Hatching:Long-pec, RNA in situ) PMID:22113051; (Hatching:Long-pec, RNA in situ) PMID:19158954; 1 more
- notch1b: (Hatching:Long-pec, RNA in situ) PMID:23972986
- nppa: (Hatching:Long-pec, RNA in situ) PMID:23077655; (Hatching:Long-pec, RNA in situ) PMID:30444277; 28 more
- nppb: (Larval:Day 4, RNA in situ) PMID:22198505; (Hatching:Long-pec, RNA in situ) PMID:24353062; 2 more
- nr2f1a: (Hatching:Long-pec, immunohistochemistry) PMID:29157563
- nrf1: (Adult, RT-PCR) PMID:31704768
- ogg1: (Hatching:Pec-fin, RNA in situ) PMID:23892003
- popdc2: (Hatching:Long-pec, RNA in situ) PMID:22290329; (Larval:Protruding-mouth, RNA in situ) PMID:22290329
- pou6f1: (Larval:Protruding-mouth, RNA in situ) PMID:30444277; (Hatching:Long-pec, RNA in situ) PMID:30444277
- pparaa: (Adult, RT-PCR) PMID:31704768
- ppargc1a: (Adult, RT-PCR) PMID:31704768
- ppargc1b: (Adult, RT-PCR) PMID:31704768
- prdx5: (Adult, RT-PCR) PMID:31704768
- prss23: (Hatching:Long-pec, RNA in situ) PMID:23213106
- pth2: (Hatching:Long-pec, RNA in situ) PMID:21880859
- rbm24a: (Hatching:Long-pec, RNA in situ) PMID:22011202
- rbm24b: (Hatching:Long-pec, RNA in situ) PMID:22011202
- rbpms2a: (Hatching:Long-pec, RNA in situ) PMID:36367103
- rbpms2b: (Hatching:Long-pec, RNA in situ) PMID:36367103
- rnasel1: (Adult, RNA in situ) PMID:18852033
- scn12aa: (Adult, RT-PCR) PMID:29655910; (Hatching:Long-pec, RNA in situ) PMID:20339120
- scn1ba: (Adult, RT-PCR) PMID:17623065
- scn1laa: (Adult, RT-PCR) PMID:29655910
- scn1lab: (Adult, RT-PCR) PMID:29655910
- scn2b: (Adult, RT-PCR) PMID:17623065
- scn3b: (Adult, RT-PCR) PMID:17623065
- scn4aa: (Adult, RT-PCR) PMID:29655910
- scn4ab (sodium channel, voltage-gated, type IV, alpha, b): (Adult, RT-PCR) PMID:29655910; (Adult, RT-PCR) PMID:20339120
- scn4ba: (Adult, RT-PCR) PMID:17623065
- scn5lab (sodium channel, voltage gated, type V-like, alpha b): (Hatching:Long-pec, RNA in situ) PMID:20339120; (Adult, RT-PCR) PMID:20339120; 1 more
- scn8aa: (Adult, RT-PCR) PMID:29655910
- scn8ab: (Adult, RT-PCR) PMID:29655910
- sema3fb: (Hatching:Long-pec, RNA in situ) PMID:35986301
- septin15: (Hatching:Long-pec, immunohistochemistry) PMID:28341635
- si:ch211-156b7.4: (Hatching:Long-pec, RNA in situ) PMID:28455512
- si:ch211-265g21.1: (Hatching:Long-pec, RNA in situ) PMID:28455512
- slc8a1a: (Hatching:Long-pec, RNA in situ) PMID:18682574
- smpx (small muscle protein X-linked): (Larval:Protruding-mouth, RNA in situ) PMID:32197943; (Hatching:Long-pec, RNA in situ) PMID:32197943
- smtnl1: (Hatching:Long-pec, RNA in situ) PMID:29400650; (Larval:Protruding-mouth, RNA in situ) PMID:29400650; 1 more
- smyd1b: (Hatching:Long-pec, RNA in situ) PMID:21852424
- sod1: (Adult, RT-PCR) PMID:31704768
- sod2: (Adult, RT-PCR) PMID:31704768
- synpo2lb: (Hatching:Long-pec, RNA in situ) PMID:20215401
- tbx1: (Hatching:Pec-fin, RNA in situ) PMID:16323078; (Hatching:Long-pec, RNA in situ) PMID:16323078; 1 more
- tbx18: (Larval:Day 4, RNA in situ) PMID:12175500; (Hatching:Pec-fin, RNA in situ) PMID:12175500; 2 more
- tbx20: (Hatching:Long-pec, RNA in situ) PMID:23533583; (Hatching:Long-pec, RNA in situ) PMID:22113051; 1 more
- tbx2a: (Hatching:Long-pec, RNA in situ) PMID:23533583
- tbx3b: (Hatching:Long-pec, RNA in situ) PMID:23533583
- tbx5a: (Larval:Protruding-mouth, RNA in situ) PMID:19158954; (Hatching:Long-pec, RNA in situ) PMID:23533583; 4 more
- tcf21: (Larval:Protruding-mouth, western) PMID:20627128; (Hatching:Long-pec, western) PMID:20627128; 1 more
- tnnc1a: (Adult, RT-PCR) PMID:23881286
- tnnc1b: (Adult, RT-PCR) PMID:23881286; (Adult, RT-PCR) PMID:26815362
- tnni1b: (Larval:Protruding-mouth, RNA in situ) PMID:19602390; (Larval:Day 4, RNA in situ) PMID:19602390; 1 more
- tnnt2a: (Adult, RNA in situ) PMID:33924051
- trpv4: (Larval:Protruding-mouth, RNA in situ) PMID:17161658
- ttn.2: (Hatching:Long-pec, RNA in situ) PMID:18343897
- ucp1: (Adult, RT-PCR) PMID:31704768
- vapb (VAMP (vesicle-associated membrane protein)-associated protein B and C): (Larval:Protruding-mouth, immunohistochemistry) PMID:29879376
- vtg1: (Adult, RT-PCR) PMID:26815362
- vtg2: (Adult, RNA in situ) PMID:26815362
- wnt11: (Hatching:Long-pec, RNA in situ) PMID:23533583
- zbtb16b: (Adult, RT-PCR) PMID:31704768

Further genes annotated to more specific terms (20):
add3a, aldh1a2, cdh2, cdh5, cemip2, esama, fgf13a, gars1, gata5, hspb12, hspb7, klf2a, mir23a-1, plcg1, rxrab, sgo1, tbx2b, vcana, wnt2bb, wnt9b

Structure: atrium
Cavitated compound organ that receives inflow of deoxygenated blood and delivers it to a muscular cardiac ventricle. Valves are present to direct flow. There are only two chambers present in the fish heart.
Identifier: ZFA:0000471
Parent terms: is a anatomical entity; is a cavitated compound organ; part of heart
Child terms with annotated genes: sinoatrial valve (5); atrial myocardium (12); atrial endocardium (7); atrioventricular valve (8); sinoatrial node (2)
